Organism: Mus musculus
Source: miEAA, miRTarBase mature

microRNAs (1):
mmu-miR-24-3p

microRNA set: Hiat1
